Organism: Homo sapiens
Source: Harmonizome dataset GeneRIF Biological Term Annotations
Set type: biological term
Association: gene-biological term associations from literature-supported statements describing functions of genes
Measurement: association by literature curation

Genes (66):
TNFRSF8 NR3C1 BTRC AGR2 CYP1B1 CYP1A1 TRIP11 PTGS2 MMP1 CASP8 BIRC5 ACYP1 IGH IL16 CREM AHR ESR2 IL6 ARNT PTGES3 CXCR4 UGT1A3 RELB SOS1 SUMO1
ABCB6 NCOR2 JUN CYP3A4 CCL2 SIN3A AIPL1 HIF1A NR1I3 SRC CCL1 BCHE AR MAPK1 PTPN1 AIP RARA NFKB1 TGFB1 NUB1 CYP1A2 HSP90AA1 AHRR CXCL8 SMARCA4
MAPK3 ALDH1A1 FHL2 EGF CAMK1 HDAC6 MT2A NR1I2 CTNNB1 TP53 ESR1 SP1 CDK4 SNAI2 MIR107 ABCG2

Gene list: aryl
